# ZNF354C (zinc finger protein 354C)

Organism: Homo sapiens
Source: ChEA3 tissue library, adipose
Content: genes co-expressed with the factor in samples of this tissue

Co-expressed genes (300):
DNAJB14, SMAD5, ZNF12, HCFC2, ZBTB41, ZBTB1, G2E3, ZNF197, ANKIB1, SLC26A2, KLHL28, STAM2, ZNF441, SOCS4, KRR1, RBAK, CUL5, CHIC1, ZBTB33, APPBP2, LTN1, ZNF24, APPL1, RB1CC1, BCLAF1,
ZBTB11, FHIP2A, SMC5, SNRNP48, ZNF615, TASOR, SMARCAD1, PTAR1, ETAA1, ZMYM1, ZNF770, ITCH, PRKD3, RAB3GAP2, SENP6, ARL5A, MINDY2, CEP120, ZNF84, PIKFYVE, DCAF17, WASHC4, UFL1, MYNN, ZBTB44,
ZNF501, CEP290, BTAF1, CDC27, TRIM23, ZZZ3, ANGEL2, PRPF40A, MIS18BP1, PDS5A, PIBF1, TMEM106B, STAG1, MAP3K2, ATF2, EXOC5, ZNF148, SLK, ALG10B, ATG2B, TMEM161B, KIDINS220, USP45, YES1, GXYLT1,
ARHGAP12, ZDBF2, CEP57, AKAP11, TOGARAM1, METTL14, DZIP3, CHM, RELCH, ZDHHC21, ATP6V1C1, BNIP2, SAMD8, PGGT1B, ZNF841, CPNE3, PJA2, CCDC186, CCDC39, EXOC8, OTUD6B, ZNF776, FNDC3A, PKN2, MTREX,
TTC33, ZNF41, TBL1XR1, POLK, DPY19L4, GCC2, FKTN, MKLN1, TTC3, XPO4, ATE1, SETD7, ZNF136, DPP8, KRIT1, TEAD1, HAUS6, CEP44, SPAG9, XRN1, LMBRD2, ZBTB6, TMX3, ZC3H11A, CEP162,
TBC1D23, PIK3C2A, SKIC3, RNF170, MAPK8, THUMPD1, OSTCP1, AHCTF1, DNAJC24, ARB2A, ZNF614, FAR1, ZNF736, RAB33B, PCGF5, OSBPL8, SMAD4, OXR1, ATP11C, CMTR2, ZNF75D, ZNF107, CGGBP1, DIS3, ZNF621,
BBX, TOPBP1, SNX14, TPP2, SEPSECS, MAP3K7, XIAP, PUS10, ZKSCAN8, TTC21B, ZNF626, EFCAB7, FPGT, ELOCP19, FBXO38, SCAF11, INTS2, SREK1IP1, MIER3, SLFN12, DPY19L3, MYSM1, ZNF623, RECQL, NEK1,
CTD-2245F17.3, ASB7, USP47, ZDHHC17, UTP23, MON2, FAM20B, ZBTB24, ZNF507, RASA2, ZFYVE16, CAMSAP2, MFSD8, MIB1, RFC1, ACAP2, CILK1, SPAST, ZBTB34, ZFR, CCNT2, ESYT2, DCUN1D4, MATR3, SLC25A40,
TRMT13, BTBD8, FOXN2, TMEM65, CHML, DENND1B, SOCS6, NUDT21, GABPA, ZNF350, VIRMA, ARHGAP29, EDRF1, PEX1, TRMT5, IPMK, CD2AP, TBCEL, ZMYM6, TBC1D12, ZNF680, RNASEL, KTN1, ELMOD2, ZNF624,
CASD1, PAXBP1, DCP2, VPS13A, TUBE1, CPD, STRN, LIN54, LRP6, EIF4B, ZNF417, FSD1L, EDEM3, RIF1, MAN1A2, AGTPBP1, VEZT, RNMT, PRKAR1A, DHX40, CLCN3, MAP4K5, TAF2, TRAPPC11, ZNF33A,
ZNF780B, ZNF181, ZNF230, SPIN1, EEA1, ZNF451, YTHDC2, PHF20L1, SETX, ICE1, TBK1, PRKAA1, TNKS2, PWWP2A, ZMYM5, SLC35A3, UBE3A, ZNF292, CCNT1, NSUN3, KIAA1586, FBXL3, CDC40, PCMTD1, PLEKHA8,
NAPEPLD, SF3B1, CLIP4, SLC30A4, KCTD9, UTP14C, MBTD1, CDK19, LCA5, NAA16, JMY, NUP160, SLC25A36, TLCD4-RWDD3, KANSL1L, BBS7, PALS1, ZNF597, SEL1L, LRRC40, GTPBP10, MOB1B, UHRF2, NSD3, LIG4
